# G07483YN

Organism: Homo sapiens
Source: Harmonizome dataset GlyGen Glycosylated Proteins
Set type: glycan
Association: protein-ligand (chemical) associations curated from protein association studies
Measurement: association by literature curation

Genes (9):
CD59, F3, IGHG2, RHO, IFNGR1, ACE2, IGHG4, IGHG3, IGHG1

Link: https://glygen.org/glycan/G07483YN
